cut following normal mitotic chromosome condensation
Schizosaccharomyces pombe, PomBase single-locus phenotype annotations

An inviable phenotype in which a cell enters mitosis normally, in that the spindle forms normally and chromosomes condense normally, but then undergoes septation despite abnormal chromosome segregation, giving rise to a cut phenotype.

Identifier: FYPO:0001055
Synonyms: cut following normal chromosome condensation during mitotic cell cycle; cut following normal mitotic chromosome condensation during vegetative growth; cut with normal mitotic chromosome condensation; septation following abnormal mitotic chromosome segregation, with normal chromosome condensation
Parent terms: is a cut
Child terms with annotated genes: cut with mitotic spindle microtubules protruding beyond spindle pole body (1)

Genes whose perturbation gives this phenotype (9):
- cut23 (anaphase-promoting complex TPR lobe subcomplex subunit Apc8): cut23-194 (unknown, Not assayed or wild type, microscopy) PMID:10526233
- cut20 (anaphase-promoting complex platform subcomplex scaffold WD repeat subunit Apc4/Cut20): cut20-100 (unknown, Not assayed or wild type, microscopy) PMID:10526233
- ubc11 (ubiquitin-conjugating enzyme E2-C Ubc11): ubcP4-140 (unknown, Not assayed or wild type, cell growth assay) PMID:11279037
- msd1 (microtubule-anchoring factor Msd1): msd1delta (deletion, microscopy) PMID:17486116
- cut1 (separase): cut1-206 (amino_acid_mutation, Not assayed or wild type, microscopy) PMID:2203537; cut1delta (deletion, microscopy) PMID:8978688; cut1-119 (unknown, Not assayed or wild type, microscopy) PMID:15507118
- zfs1 (zinc finger protein): zfs1delta (deletion, microscopy) PMID:10462526
- mad2 (mitotic spindle checkpoint protein Mad2): mad2delta (deletion, microscopy) PMID:12186944
- cut2 (securin cut2): cut2-364 (partial_amino_acid_deletion, Not assayed or wild type, microscopy) PMID:2203537
- cut8 (nuclear proteasome tethering factor Cut8): cut8-563 (amino_acid_mutation, Not assayed or wild type, microscopy) PMID:11084332

Further genes annotated to more specific terms (1):
pkl1
